Organism: Homo sapiens
Source: ChEA3 tissue library, innate immunity
Content: genes co-expressed with the factor in samples of this tissue

Co-expressed genes (300):
SLC44A3-AS1, GMEB1, ACBD7, EIF4E, CCDC30, EIF5A2, SLC25A16, PDE4C, LCLAT1, ZC3H8, MCF2L2, TMEM212, ZNF529, INO80C, FGF13, C15orf40, RUFY2, CTD-2554C21.2, AP4S1, ZBTB8B, GSTO2, KLRD1, ZNF829, ING5, KPNA5,
ZC3H11D, GTF2IRD2, ZNF506, HTN1, ABCC9, CNKSR3, ATP10B, WTIP, ADAM32, SLC9A4, FSIP2, DMAC2L, MGAT4C, OR7D2, NPIPB4, TYW5, ZNF891, RPAP2, ORC4, CRYBB2P1, EFCAB12, INMT, TYRO3, FAM228B, ZNF667,
NOPCHAP1, CCDC169, CFAP54, KIF6, HINFP, RASEF, CDKL5, NME7, CCDC122, ASTN2, PCDH11Y, FRK, RIMS2, CFAP69, SPIRE2, KCNE4, NEDD4, PLPP2, GNRHR2, POLR1C, POTEC, ZBTB8A, MIPOL1, DNAL1, HERC2P8,
TRMT9B, ASB3, FAM241A, TBC1D8B, KCNV1, TBR1, METTL6, RP11-307A17.2, CFAP92, HERC2P5, THAP5, TMEM182, SPINK9, OPRD1, TRIM73, ZNF121, OPHN1, UNC80, TMEM45A, AGO2, LIPH, FBXO15, SLC27A5, MPLKIP, RNFT2,
ZNF493, RIT1, SHISA9, ZNF383, PGM5P2, KCNJ6, MTRFR, EFHC1, MARVELD2, KIR3DX1, RBM28, TRMT10B, ADGRF1, ACVR2A, CA5A, ACSL6, SPTLC3, HYKK, EML6, ZNF471, MYLK3, CHST6, NWD1, ZSCAN30, RIC3,
GYG2P1, MRPS17, GSTM3, CDH7, NEK5, CFAP221, ZNF793, ZNF546, CATSPERG, PKD1L2, ELAPOR1, CERS5, TRAPPC3L, SENP5, GSDMB, ZNF774, GRAMD4P3, ZNF426, FAM227A, AC004813.1, HTN3, AKR1B15, RPS6KA5, TOGARAM2, ADAMTSL3,
WDPCP, RP11-526A4.1, TPH2, AC008565.1, CSPG4P12, ARHGAP28, KIAA1328, GPR35, GOSR1, CDHR3, PLEKHH2, ZNF850, KCNJ14, GFOD2, FAM221A, TRPM3, ZBTB25, GRM6, TMEM68, ZNF26, INTU, ARHGEF10, WDR31, ZNF562, FBXL18,
CYP46A1, RP11-402K9.1, ZNF8, ANKRD36BP2, METTL2A, PLXDC1, TRIM59, ANKRD30B, AC110926.4, AP002962.1, PDE12, ZFP42, GPLD1, SLC35E3, PRDM5, PGBD4, MAB21L3, ALG11, TCF23, RP5-994D16.11, GPALPP1, TRIM72, DNASE1, PCDH11X, PTPN14,
ZNF519, RP11-10O17.1, SLC1A6, ODF2L, CYP3A5, PCSK5, XKR9, GCNT3, HNRNPA1P54, SHISA2, SULT1B1, AC073333.1, NXNL2, SLC24A2, AMMECR1L, COL28A1, REXO1L1P, IYD, ZNF462, VSTM4, TEX9, NOS1, WFDC1, ZNF483, ZNF583,
CHAF1B, EFCAB6, CCDC180, OSBPL6, TCAF2, SLC3A1, RNF152, GDPGP1, GEMIN6, ZDHHC15, C8orf34, UNC13C, MOBP, AC009060.1, PLIN5, DENND2C, EFNA5, WNT2B, SNIP1, ADH4, TRAPPC2, CYB5R5, AC017081.1, AC017081.3, GALR1,
CCDC144A, SKINT1L, ZNF665, METTL2B, EPPIN, LRRC74BNL, EFCAB11, STK31, SACK1F, SRGAP1, ZNF397, KCNB1, ARID5B, DNAH2, PCDHA4, RAB21, H2BC26, BMPR1B, KIAA2012, CTD-2521M24.4, PCDHB1, MARCKSL1P2, GABBR2, C4orf36, RP11-473P24.2,
LMOD3, RP11-749H20.3, LIX1, ERVW-1, ZNF70, EYS, CACNA1A, MIXL1, PLD5, PLA2R1, SPATA6L, RAD54L2, GNAI3, LRIG2, PGCKA1, YIPF4, SLCO1A2, CDH19, GADL1, RNF215, RPSAP48, TMEM184A, MIMS1, CFAP74, COL8A1

Transcription factor: PKNOX1 (PBX/knotted 1 homeobox 1)
